Compound: DILMAPIMOD
Species: Homo sapiens
Database: Probes & Drugs

Targets (4):
- MAPK14 (mitogen-activated protein kinase 14): inhibitor; biochemical pActivity 5.0; drug target
- MAPK12 (mitogen-activated protein kinase 12): inhibitor
- MAPK11 (mitogen-activated protein kinase 11): inhibitor
- MAPK13 (mitogen-activated protein kinase 13): inhibitor
